Organism: Mus musculus
Source: miEAA, GO Annotations indirect mature

microRNAs (62):
mmu-let-7b-5p, mmu-miR-10a-5p, mmu-miR-125b-5p, mmu-miR-126a-5p, mmu-miR-129-5p, mmu-miR-133a-3p, mmu-miR-136-5p, mmu-miR-140-5p, mmu-miR-155-5p, mmu-miR-17-5p, mmu-miR-181a-5p, mmu-miR-1912-3p, mmu-miR-1a-3p, mmu-miR-1b-5p, mmu-miR-204-5p, mmu-miR-206-3p, mmu-miR-210-3p, mmu-miR-211-5p, mmu-miR-22-3p, mmu-miR-23a-3p, mmu-miR-23b-3p, mmu-miR-23b-5p, mmu-miR-24-3p, mmu-miR-27a-3p, mmu-miR-27b-3p,
mmu-miR-2861, mmu-miR-297b-3p, mmu-miR-29a-3p, mmu-miR-29b-3p, mmu-miR-29c-3p, mmu-miR-3082-3p, mmu-miR-324-3p, mmu-miR-329-3p, mmu-miR-338-3p, mmu-miR-344d-3p, mmu-miR-344e-3p, mmu-miR-3471, mmu-miR-34c-5p, mmu-miR-362-3p, mmu-miR-410-3p, mmu-miR-425-5p, mmu-miR-451a, mmu-miR-455-3p, mmu-miR-466a-3p, mmu-miR-466b-3p, mmu-miR-466c-3p, mmu-miR-466d-3p, mmu-miR-466e-3p, mmu-miR-466i-3p, mmu-miR-466m-3p,
mmu-miR-466o-3p, mmu-miR-466p-3p, mmu-miR-467g, mmu-miR-5101, mmu-miR-615-5p, mmu-miR-669a-3-3p, mmu-miR-669a-3p, mmu-miR-669o-3p, mmu-miR-684, mmu-miR-712-5p, mmu-miR-7b-5p, mmu-miR-875-5p

microRNA set: osteoblast development (GO:0002076)
